Organism: Bos taurus
Source: Gene Ontology annotations
Aspect: biological process
Evidence codes: IEA electronic annotation

Genes annotated directly (1):
- ABCB7 (ATP binding cassette subfamily B member 7): involved in, IEA

GO term: positive regulation of heme biosynthetic process
Any process that activates or increases the frequency, rate or extent of the chemical reactions and pathways resulting in the formation of heme.
Identifier: GO:0070455
Synonyms: positive regulation of haem biosynthetic process; positive regulation of heme anabolism; positive regulation of heme biosynthesis; positive regulation of heme formation; positive regulation of heme synthesis; up regulation of heme biosynthetic process
Parent terms: is a regulation of heme biosynthetic process; is a positive regulation of tetrapyrrole biosynthetic process
Regulates: positively regulates heme biosynthetic process
